Set: PHOX2B
Species: Homo sapiens
Database: Harmonizome dataset JASPAR Predicted Human Transcription Factor Targets 2025
Description: paired-like homeobox 2b. The DNA-associated protein encoded by this gene is a member of the paired family of homeobox proteins localized to the nucleus. The protein functions as a transcription factor involved in the development of several major noradrenergic neuron populations and the determination of neurotransmitter phenotype. The gene product is linked to enhancement of second messenger-mediated activation of the dopamine beta-hydroylase, c-fos promoters and several enhancers, including cyclic amp-response element and serum-response element. [provided by RefSeq, Jul 2008] (NCBI Entrez Gene Database, 8929)
Link: https://ncbi.nlm.nih.gov/gene/8929
Set type: transcription factor
Association: target gene-transcription factor associations predicted using known transcription factor binding site motifs
Measurement: association by computational motif search

Genes (2500):
H4C15, AKAP17A, ZDHHC4, H3C7, API5, GYPE, UBE2E3, KLB, GSTP1, OR8U1, SMUG1, MTO1, CGAS, IBSP, RB1CC1, FSTL5, OR4K14, DGKB, GNAT3, MSR1, OR4M2B, EPYC, OR14A16, OR6C6, TMLHE,
CD200R1, TECRL, KLRC2, MYRFL, GPR22, OR5T2, OR2L3, OR9K2, ADAM20, RFPL4AL1, OR2L5, CYLC2, OR2L2, ABCA10, TMEM212, RNASE9, OR8H3, TFEC, TMEM225B, MEF2C, TSPAN19, LRRIQ1, PRR23D2, TRIM49D2, OR8H1,
ITGA10, DEFB112, OMD, OR8H2, CTR9, NME9, TRPA1, DLC1, LMO3, ATP1B2, PLN, HBB, SPATA31A3, ADH7, GPR65, SCYL2, OR6C3, FABP9, GMNC, HTN1, TLCD3B, CLRN3, GLYAT, TRIM15, CCDC54,
ZNF713, VN1R5, IL36RN, IL2, OR4L1, RGS18, YY2, CFI, DYTN, ATP5MGL, OR4K17, SYT17, RFPL4A, FUNDC2, CDC73, PSKH2, MAPK7, DCAF8L2, OR10AG1, CPAMD8, PCYOX1, GALNTL5, ZNF546, XPOT, TRIP4,
PCLAF, CST8, TRAFD1, ODAM, TTC1, KDM3A, PNKD, OR5AL1, EIF2S3B, FAM229B, EHHADH, TMPRSS11E, PCDHA3, OR11H4, SLCO1B3, ABCA9, RNLS, DNM3, AFF1, ASDURF, GABRR3, BUB1B-PAK6, NEUROD6, PRR20E, ABCA6,
MGAT4C, NANOGNB, VAPB, OR52N4, DMAC1, OR2G6, FKBP7, GYPB, RRAGB, DDI2, ABCB1, LRRC37A3, SPATS2L, OR6C74, LURAP1L, EYS, CAPN7, KLRF1, SLC38A1, SLITRK6, HTR1F, OR4K2, CLDN23, SUCNR1, KRTAP20-2,
OR56B4, FCRLB, MRPS30, VPS72, DRC2, OR5D13, PTHLH, OR8K5, OR4M1, DEFB114, CA13, C8A, PAGE2, IFNE, DACT1, FOXR1, WNT16, TMPRSS11F, CLCA1, MSANTD3-TMEFF1, IFNA14, FANCM, IMPG1, ATF6, KLRC1,
UGT2B10, PCDHGA12, EFCAB13, ADH1B, PSMA7, GAPT, DSCAM, SLC13A1, SLCO1B1, CRISP3, TIGIT, ST6GALNAC5, FUT5, ANTXR2, SERPINI2, HEBP2, IL15, LIPI, PCDHGA5, ABT1, RBM44, POSTN, CYP7A1, OR5D18, VEGFD,
IFNA8, ZFAND2B, TCEAL2, KCNU1, FGB, UBE2NL, CUL4B, UGT2A1, SOSTDC1, PHOX2B, MCTS1, CD160, PTPRB, DUS2, NHLH2, ANXA10, EVI2B, CREB5, SLC26A7, CLEC4G, OR10G8, MMP12, H2BC4, COPS2, PFDN4,
PKD2L2, ATG4D, REPIN1, TMPRSS11A, OR4C6, IMPG2, SPRY1, CDK1, PIK3C2G, HTN3, GABRA1, MFN1, PAGE2B, STX19, TNPO1, IFNA7, LIPF, UGT2B7, DEFB110, SLC25A46, PPP1R15A, OR1L8, OR8G1, ASB11, ADAM21,
IL17F, STOML3, FSBP, OR2K2, OR51A7, PGCKA1, FPGT-TNNI3K, M6PR, OR5L2, CARD8, GJA9, TP63, OR2B6, SPDYE8, PCDHB11, TSHB, SSU72L5, OR2AJ1, GPRC6A, TRPS1, NOX3, PCDHAC1, UNC13B, OPN1MW3, FCGBP,
XIRP2, FCER1A, ZEB2, FPR1, APOL3, THSD1, OR2W3, SUMO4, MARS2, GFRA1, SMARCAD1, OR2M3, HTR3B, NOTO, AASDHPPT, HTR3E, AGFG2, RRH, PCDHA11, DPPA2, PNLIP, SPTA1, TAAR6, OR4F15, KDM4F,
FASLG, PAPPA, OSTN, PP2D1, OR51F2, DMTF1, ZRANB1, PCDHGA9, COQ10A, RERGL, LYZL1, INPP4A, TOR1AIP1, ANKUB1, TMEM52B, KRT28, SLC5A12, IRAG2, PDK2, PLPP6, CEP44, NT5E, OPN3, OR5M3, DNAI7,
FAR1, IL9, DEFB113, JCHAIN, MIPEP, CFH, SSU72L3, OR4S2, MLST8, IFNB1, PCDHA9, AMTN, CD101, ANTXRL, ACSM4, ULBP2, SDHAF1, UGT2B28, RGS1, A1CF, SLF1, STATH, OR5D14, ARMCX3, PLA2G4A,
SLC2A11, CPB2, SLAMF7, ZNF90, CTNNB1, SYNJ2BP, SMR3A, GARIN6, GKN2, CPA4, RBMS3, GSTA1, MBNL2, OR5H6, IARS1, COBLL1, SERPINA9, SYNJ2BP-COX16, SPINK1, CD2, PTRH2, CFHR5, MACIR, PPP1R1C, SYT1,
ABCA8, KAT14, MUC15, MBOAT4, TEX50, TLR8, OR52E5, ATXN7L3B, OR1B1, THBS2, NSRP1, OR51B6, PCDHGA10, METTL2B, MROH9, HTR1E, CEP97, ZNF879, DNAJB13, FGF12, ZNF221, NAPSA, BAX, ACSM3, TERF2,
SPMIP10, PFAS, PPP2R3B, UPK1B, FAM240A, DOT1L, SPDYA, CXCL8, PCDHGB2, XCL2, NAALADL2, CAPN13, APOL6, PCDHA1, MYH1, RNF138, SNX2, BCHE, HLA-DQA2, ASB15, MALRD1, OR6C68, SCML4, PRDM9, TNFRSF19,
FAM240B, PRR27, VTA1, IFNA1, SCG2, SMIM19, INSL5, TRIM48, GULP1, TMPRSS15, ARHGEF9, SLCO1B3-SLCO1B7, RNF114, OR4Q2, IYD, APBB1IP, MRS2, FAM47B, TAB1, OR11H7, OR5L1, GABRA2, ARMH3, MEP1A, LYPLAL1,
P2RY12, ZNF664, TMEM98, SCPPPQ1, CRB1, TMEM202, TM6SF1, MS4A1, FKBP1B, WDCP, OR13D1, DCN, PRRG4, PRL, LRRC17, OR8K1, CR2, XAGE2, OR5K4, OR4B1, HAPLN1, TYRO3, OR51E2, OR51C1, DPYD,
TAS2R20, OTOL1, CLDN12, GRID2, PCDHA2, OR2J3, MARCHF2, TDO2, GEMIN2, OR6Y1, SPMIP7, LAMP5, NPIPB7, TAS2R39, IAPP, CDH19, LRFN3, MED21, OR7C2, SGCG, XRCC5, IKZF3, IFNG, PKD1L2, FMO4,
ETFRF1, PMP2, NEO1, NPVF, SLC38A11, INSIG2, GABRR2, HAO1, MYH15, PPP1R3A, AMY2B, TRAF1, OR8I2, MYH10, CFHR3, OR4C13, NXPE4, SSU72L6, CLDN10, CD163L1, MICAL1, ARHGAP15, SGF29, ATP6V0D2, FCRL5,
ENTHD1, LRIT3, ACSS3, GLIPR1L1, TNFRSF11B, PCDHA7, GOLGA8N, KRTAP21-2, TECTB, OR2A2, HFE, KRTAP20-1, ST3GAL4, FTO, IFNA17, GIMD1, ZNF268, SUGCT, CHGA, ANO5, LRRC66, TMIGD3, SLC7A13, PLSCR4, FKBP3,
PAGE5, ZNF136, COX16, INTS6L, OR4N5, CXXC4, DYDC2, OR13A1, LRRC19, BPNT1, DEUP1, KLRC4-KLRK1, COL5A2, OR5T3, FBXW10, MYO1H, TMPRSS11D, CCR2, SPX, CSN1S1, HSFY2, CSNK2A2IP, CTAGE8, CTAGE15, OR1L4,
MACC1, TMEM17, ANKFN1, OR12D2, SLC15A5, FAM110B, IGFL4, ANO3, MMRN1, DGUOK, LRRC2, SUCO, ZBBX, TRIM64, LMOD3, NECTIN3, RYBP, OR8J2, AGMO, GPR183, RBMXL2, OR1Q1, SEC24D, LILRB1, CNGB3,
TM4SF5, EVI5, TPH2, OR4K1, GSTM2, BEST3, PATE2, INPP1, GLMN, FABP4, OR4K15, PCDHGB7, SLC18A1, ANXA9, GLRA3, LGSN, ACER3, PCDHGB1, MUC4, ZC3HAV1, SPRR2E, DMXL1, ANKRD22, FANCD2, BORCS7,
NUSAP1, SPOCK1, PTP4A1, OCLN, CLASRP, OR10Z1, OTP, CPA5, OR6C2, TLR1, KCTD4, OR2T12, OR2D3, CNTF, KIAA0408, OR4K5, RPL11, IGIP, MYLK4, DEFB131B, KGD4, MPV17L, PCDHB5, PLGLB1, GLYATL2,
MIA3, CABLES1, DHRS2, OR1R1, GIPC3, GPA33, PTPRC, KRT26, TAAR8, LRRC31, HSFY1, GOLGA8T, GOLGA8H, B3GLCT, LPA, HNRNPH1, OR4A47, FCAR, ITFG1, BNIP3L, GALNT3, DTNA, MYH13, FAM246B, PLA2G1B,
OR4E2, LSM6, COQ8A, RTL9, IRF1, CD163, SLC5A4, CPLANE1, FCRL4, VN1R1, TARM1, PLA2G4C, ARMCX1, PCDHGA6, UBXN8, KCTD15, RHAG, OR2A25, SBDS, TGFBR3, OR7D4, GPT2, PWWP3B, MOCS2, GUCA1C,
TAS2R16, KNL1, VCAM1, OOSP1, IL21, SERPINB3, CASP12, KCTD20, NOX1, NBDY, PCDHA5, FGGY, VWA2, SEH1L, RBM33-DT, THSD4, CD200R1L, SPARCL1, ELMO2, FABP2, NOL6, OR14K1, RBM11, OR51T1, ADAM28,
GID8, H2AC11, WFDC11, GJA8, IL20RB, CRISP1, RYR1, SPINK6, LONP2, MRNIP, BRIX1, SSBP1, POT1, EPGN, NPIPA5, SIRPD, ANKRD30B, DAAM2, FRRS1, TAAR1, ANKRD1, ZSCAN9, OR6C65, SPRR2F, RERG,
KRTAP19-6, PNLIPRP3, OR2B2, PROC, ARHGEF18, SLITRK5, IDS, PM20D2, RPN2, LIPH, CLDN34, RPGRIP1, APOH, A4GNT, ZPBP, ALG13, NPIPB3, NPIPB4, TMPRSS11B, OLR1, BABAM1, CDPF1, TPD52, MFSD11, CTLA4,
ZNF431, FNDC7, MPP7, FAM3C, DTX2, UGT2A2, MRLN, PDXDC1, RNF212B, OR2J1, KLHL41, MSANTD5, PLEKHG7, LRRC70, RFC5, ICOS, OR11H1, OR11H12, RNF10, PLAAT1, OR2C3, AICDA, AGR2, PCDHB12, NDUFS4,
KRTAP6-2, CHMP7, KCNJ2, LECT2, LCOR, CYLC1, SEPTIN14, DDX60L, OIT3, KRTAP4-9, CAV2, STRIT1, BICRAL, DDR1, OOSP4A, PCDHB15, IFNA10, SELENOI, IL13RA2, LMOD2, ANGPTL3, RBM7, SERF1A, SERF1B, OR1C1,
SPATA9, CLEC2D, BCAS4, HLA-DQB2, MMP10, LRRC69, SMCO3, TTC5, COX7A2L, PDHA2, GPR87, TMEM178A, OR5T1, NUDT4B, CCDC172, OR10G7, KMO, SLC38A3, OR5H15, PDHX, PRRX1, HSD17B12, TVP23C-CDRT4, SLC9A9, ZBTB8A,
WWTR1, NBPF8, FSHB, SLC35A3, OR10A3, MYH4, UTP4, HYLS1, PROX2, NF2, HSD3B2, RAD52, ERC1, MRPL30, OR12D1, PYDC2, ARHGEF33, F9, SUMF2, CCNB1IP1, KRTAP9-8, SCN1A, SLC39A13, ACKR4, ZIM3,
TCEAL7, OR2T8, MRPL47, NDUFB5, EYA4, ZNF85, QRSL1, RTN4IP1, LRRC39, METTL2A, OR4K13, IFNA4, OR2L8, TAS2R8, KIF3B, OR4C45, GLYATL3, RPL23A, OR6P1, ADH1A, COMMD3-BMI1, UGCG, PTPRQ, LPL, RAB34,
OR4N4, OR4N4C, TRIB3, GMNN, TULP2, SMYD1, GLRA2, OPRPN, KCNJ15, RTL8C, GALNTL6, SARS1, RASSF9, SMAD1, CLEC7A, DKK2, IGFL2, IGSF6, HOXD11, TRIM51, PCDHA4, FIBIN, PI4KB, DDX19A, SAMSN1,
NANS, PTCRA, GOLGA8J, NUDT15, SS18L2, ASB14, MBD3L5, TMED7-TICAM2, BAZ2B, MAT2B, AKNAD1, CLCC1, DEFB131A, ZNF280A, RNF8, NREP, COL28A1, SMC4, KIF2B, TM4SF4, ATP6V1G3, SPATA7, DEFB107B, NUP35, SLC35F4,
BMX, PKIG, ZNF181, MAGEA8, ARL13A, EBLN2, FAM47C, POU3F4, SLC22A9, PLSCR5, MEI4, CLEC17A, KRT222, BMPER, FABP12, WDPCP, KRTAP15-1, DUSP19, CUBN, CRIPT, RBL2, OR2M2, EIF3C, GPAM, PGBD1,
DRICH1, GPR21, CCDC116, COMMD4, NDST4, OR2A14, GSTA2, TRIM13, ACSM6, PCDHGB3, OR9Q1, SMTN, FASTKD1, CPA2, TTI2, VXN, UGT2B11, KRTAP5-2, ALOX15B, PABPC3, KRTAP3-2, B3GNT4, ZNF679, TEKT3, OR5B3,
PALMD, CASP5, RAB3C, TMPRSS2, WDR76, MFAP1, KANSL1, RAP1B, IL22RA2, MTRFR, PMPCB, ASIC5, WDR41, VAMP7, DTX4, TRIM55, EXTL3, CABS1, OR5A2, SWT1, LRRK2, TARP, ZNF217, KLHL6, FOXN4,
OR2J2, FOXG1, PPARG, DEFB119, DOP1A, SRBD1, FBXO8, MYRIP, PXDNL, CSTL1, ZNF705G, ZNF536, RGS20, PARP11, CFAP68, TTC39C, GPNMB, NPEPPS, KRTAP6-1, EFCAB5, CTSO, C4BPA, LRRC37A2, TRIM4, GPR141,
FOXN3, TRPC6, RPGRIP1L, BTN3A3, ANKRD33, UCK2, PPIAL4E, MRPL37, TRAPPC12, PCDHGB5, OR10G4, SNTG1, OR5I1, KIAA0232, OR10K2, POLR2K, STARD3NL, LRP12, NLGN4Y, ZMPSTE24, WDR3, SAYSD1, OR5AN1, GALNT5, CHAC2,
OR2L13, PRKCH, TXNIP, PCDHB8, ZNF716, IL12RB2, SF3B2, MORF4L2, TAF11L12, REG3G, SACK1B, PCDHB14, DIABLO, DPY19L4, TM4SF20, SLC71A2, GRIA1, STX11, PCED1B, EMX2, TMEM88, SLC12A3, BCL11B, OR10H4, ZNF578,
OSTC, IFNA21, CEACAM21, TMED9, MYL1, CEP290, SAC3D1, TRIM24, COL10A1, P4HTM, EPC1, ZNF483, ZNF486, OR2G3, PCDHA8, ZNF675, MORC1, CTNNBL1, ARTN, MED6, PBLD, UBN2, SOCS4, PALLD, LDHD,
ADAMTS6, SERPINB4, MAPRE2, CXCR1, PAFAH1B1, OR4F17, DCAF13, PCDHGB4, GOLGA1, PRPSAP2, IFNA2, GOLGA8S, GOLGA8F, ZNF729, TMPRSS4, TBL1X, ZNF43, PMCH, DTX3L, SNRNP70, UBQLN2, NELL2, LMAN1L, PMEL, SLC40A1,
ELP4, IMMP1L, CCDC81, OR4C3, SERTM2, TAAR9, SMIM9, LIX1, DYRK1A, CPE, EIF1, OR5B12, AGL, DNAJC12, RPTOR, NUP205, FBXO25, OR4C16, ZNF484, OR4C15, FKBP1C, IFNA13, LRTM3, COPS3, TBL1XR1,
KRTAP7-1, GRM3, TRIM59, OR2T3, OR52N1, MPZL3, SLC9A4, KRTAP20-4, OR9H1, LOC100996750, PYDC5, RPA3, F5, CRIPTO3, TNFSF13B, SRFBP1, OR2T5, POLG2, PRDX5, CDK8, TAX1BP1, NSG1, NACA, TAS2R50, WIF1,
MYCT1, KRCC1, KERA, B3GNT6, SLC14A2, MAGOHB, MED7, EXOSC3, DEFB134, ERICH2, ARHGAP11B, ARHGAP11A-SCG5, PLPPR2, GJE1, ERMN, HHAT, RPS24, FBN2, ZNF66, NOX4, AKR1C1, POU1F1, SNX12, HEPH, OR5AC2,
OR10W1, TAF7L, LCE1E, ABCB5, SLC34A2, SERPINB8, ZACN, OR5M1, PYROXD1, MEIOC, IFNA16, CASR, HEXB, PELI2, PRAMEF7, METAP2, NOTCH2, HPGDS, CASQ2, TUBD1, PRKG2, TMEM71, ZNG1B, SSR3, CORO7-PAM16,
NFIA, SLC19A1, IL17RD, DEFB104B, OR4P4, ARHGEF26, GYS2, DUT, SLCO1C1, AGR3, NCOA7, LACC1, CSTA, TRAPPC3L, USP7, REG1A, TAS2R7, CCNC, CHD3, CNOT6, COPG1, SULF1, APOOL, GIMAP2, TNFAIP6,
CDKAL1, FAM153A, OR5P3, OR10A2, ZBED2, SRSF8, CSNK2A3, YPEL5, GCG, COL4A2, PDE4D, RAB11A, PPP4R4, GPR85, BLID, KIAA0319, LYG2, F11R, LIPJ, ZNF430, OR12D3, CTSV, OR5K1, MOBP, KRTAP9-4,
OR56B1, ATG4C, ZNF554, KRTAP20-3, MAB21L2, SIRPG, TXNDC9, UNC93A, H2BW2, GOLGA8B, SKAP2, CD83, THAP6, KRTAP22-2, MBD3L2B, DAOA, KRTAP2-3, LRCH3, TXK, KCTD3, OR51L1, CT45A8, FAM177B, PCDHB16, DEFB132,
CLDN6, PCDHA13, ARF6, IL10RB, OR1A2, PARP15, RXFP2, DNAAF4, TYW1B, FRK, TLR6, PLCL1, TANK, REDIC1, PDK4, OR51F1, FLACC1, CNIH4, ASCL3, CPHXL, CAPNS1, PXYLP1, PCDHB1, CHD1L, PDCD6IP,
CRACR2A, SDC2, CATSPERB, RGPD8, PPIG, VIM, UQCRC2, GARS1, OR6C70, DNAJC15, CEP128, POU6F2, TBR1, C3AR1, HPCAL1, OR5W2, TMEM191B, ASB12, OR10A7, SULT1E1, BRPF3, SNX31, NMBR, STAP1, GEN1,
ZNF451, OR6K6, TIRAP, HNRNPA1L2, SMOX, EFCAB9, MDFIC, MYPN, ZNF804A, UNC5D, GNAO1, CEPT1, DZIP3, ERMARD, DYNLT2, THEMIS, OR52A1, ARHGEF11, RTCB, OR4E1, NUDT10, TNFSF18, UBASH3A, CNDP2, UTP20,
SEC23A, GPR45, RBP7, RMDN1, SGPP2, ECT2L, FZD6, HADH, ANKS1A, TAF11, HAS2, TERB2, HEMK2, RSPH4A, SPRR2A, TRIML1, ERMP1, PRRC2A, CFC1, KLHL15, HOXA6, P2RY10, NCOR1, LGALS3, KCNMB3,
PHYHD1, COLEC10, KNSTRN, MUC7, CXCL13, KRT32, COPS5, DHDDS, SNX24, SCN3A, WAC, SLC31A2, AKNA, NSF, COL4A5, SLC25A38, SLC7A9, RGS21, TRAPPC2L, ZNF84, BROX, PGLYRP2, EEF1A1, SIN3A, MSTN,
CLCN3, SKA3, GSTO2, TMEM156, TPD52L1, NAE1, CST9L, PCDHB4, TMEM260, PCYT1B, RRAS2, TNIP3, ACOD1, ZNF500, ZFP1, RAB14, SERPINB13, MAP1LC3C, CALM1, KRTAP23-1, MAGEB16, PCDHA10, PSKH1, EQTN, NVL,
COL9A1, GSTM5, STS, TMEM154, SETSIP, OR52J3, TATDN3, PSD4, CCDC70, ANXA7, RNF43, ADAM18, EIF4EBP2, USP40, PRR32, MINAR1, ADAMDEC1, MAP3K4, NAALAD2, SMR3B, TRHDE, PCDHA12, TCTN2, OR4F3, SEC11C,
NAA15, RAB37, OR8U3, ATG10, RSBN1L, NCMAP, GPR150, ICE1, DEFB130A, SEMA6A, RAB9B, TMEM39B, CNPY3, GTPBP2, TNFSF11, CAPSL, RNF133, COPS7A, ERI1, ARL4D, DTWD1, FAM227B, RBPJ, SEMG1, RHBDL2,
KRTAP21-3, MS4A12, AP5M1, ARSG, AGBL3, LNC-LBCS, SCOC, ACMSD, MTRF1, COL4A6, UHMK1, CD53, RAB18, RFPL4B, RPP14, HTD2, C1QTNF1, CDSN, POLR1E, FBXO28, PCDHB13, GSTA5, MOK, SATL1, ZNF711,
VPS35L, ZNF527, SRI, PTX3, ATL1, GPATCH1, DDIAS, LSMEM1, OR2T11, CLPSL1, SLC11A2, MUC20, DYNAP, PTPN22, OAS1, EAPP, TMC3, SPATA21, CNKSR2, ZNF623, ADAMTSL4, GFRAL, SPATA31C1, CSTF3, ZCRB1,
KRTAP9-1, SNRNP48, PCDHB6, IBA57, ESR2, SLC4A4, GPR15, DPPA3, PCDHGA3, UBR3, OR9G9, CLCA4, IQCJ, MSANTD3, AGTR2, STAM, TUBE1, GARIN2, TAF11L11, TTLL3, CYP4A22, CFAP206, ZKSCAN3, OXSM, NYAP2,
VDAC2, OR8D1, PRDM7, RPTN, COL15A1, CCZ1B, TMPRSS3, SIL1, ZFP69, S1PR1, PTPN2, ECM1, IFI44, RFC3, DMRTB1, BDH1, SRD5A3, KLRC4, CBLN2, NFKB2, AAR2, POU2AF2, DSG1, RIMS1, MCM8,
LDHB, RIMOC1, CENPI, CPNE2, LIN7B, CMSS1, BARHL2, KCNJ1, RPL27, ZNF770, MRPL1, HVCN1, TAS2R40, ZNF596, SLFN5, OR6K3, IFNL1, OR2AP1, LRIT2, TENT2, ZNF225, ATCAY, TSHZ1, MBNL1, EIF5,
OR4C12, BCL2L15, GSDMC, DHRS9, CDRT4, CCL15, LARP1B, CDCA4, MANBAL, ZUP1, GARIN4, USP53, PLGLB2, SDE2, SRRM1, SNRNP35, ZNF124, RGPD2, TEK, ZNF260, TMEM139, GLIS3, IFT74, CNNM1, SPNS1,
PCDHA6, FMNL1-AS1, SPATA6L, TFB1M, UGT1A10, OR10C1, TCAIM, TOM1, CIROZ, FASTKD3, OR52N5, PTPMT1, PHEX, MRGPRX4, NFKBIZ, CD86, STK11IP, TM2D1, GLCCI1, KRTAP19-3, RHOJ, SSMEM1, SYAP1, BIRC6, LMCD1,
HECTD2, HELT, CCDC169-SOHLH2, G6PC1, MAGEB3, PRKAR1A, GABRA6, CRYGS, OR52E1, GDF10, CLEC12B, RAB33B, CLPSL2, GPR52, GORASP2, PCDHGA1, GLYATL1B, ATP5MG, PDPN, UQCRH, RFLNB, PMS2, CDKL4, SPDYE13, IZUMO2,
FAM228A, KLRK1, MC2R, SH3YL1, METTL14, PECAM1, TPCN1, DRC10, MIER3, DEFB130B, LUM, RPL38, TRAT1, H3-3A, SMAD5, OR5AK2, HIVEP2, XRCC4, LRRC28, RPS27, NCOA3, POLR1B, NOMO1, DMAP1, FAM117B,
ZNF723, DDX18, ZNF562, AKR1C4, CAVIN4, OR14C36, KRTAP13-3, CADPS2, NEBL, OR6C76, CRADD, ANKS4B, CD1E, PCDHGA11, MOG, CDADC1, DSPP, KIF14, MYL2, VCF1, ZNF800, OR5J2, GNG5, KRT12, COL14A1,
PRKD1, ST8SIA5, GCM1, MITD1, MBD3L4, GNG2, MAB21L3, SLC16A7, SHQ1, SHROOM3, PEX5, MINDY4B, NUBPL, RSPH9, TRIM60, IL7R, LEAP2, MOGAT1, SAMD9L, ARSK, SKIC3, OR13G1, AKR1E2, TDRD15, HEATR3,
TGFB2, DAW1, SLC25A5, POLA1, SMIM10L1, NEIL1, IGBP1, SPRYD4, CCT2, KLHL4, RND3, GLB1L3, KIF20B, CSRNP3, PCDHB2, KRTAP27-1, SMIM18, SLC25A36, VRK1, CCDC198, OR1J4, PFKP, DEFB107A, CCNJ, CRYAB,
COL17A1, CARD18, ATP7A, CLEC1B, MIURF, VMA21, HOXC6, CCDC61, OR1I1, MYOT, CLEC2A, IL33, ARHGEF2, TRDN, ING3, HLA-DQA1, ADPRHL1, CNOT10, OR8G3, TET2, DTD1, SPDYE11, SPDYE12, RHBDD2, USP25,
FKBP14, RPL15, LDLRAD3, KRTAP19-4, SPINK13, ABCA12, DDHD2, IL31RA, CT45A7, NRBP1, BTN1A1, CFAP126, ST18, SRPX2, NBPF19, GXYLT2, OR10J1, AKAP7, CFAP299, ZCCHC13, CDC14A, ZNF300, POLR3G, ZNF383, ZNF234,
E4F1, TGIF2LX, TSPAN33, TRIM42, CALCB, FGL2, KIF16B, GPHB5, AADACL2, COMMD5, TOM1L1, OR5K2, FLG, SIDT1, ABCC11, SENP6, EFCAB11, CUX2, NIPAL4, VSIG2, GNL3, OR8J3, PGAP1, TAS2R1, ZNF575,
OR4A5, ST8SIA1, IFNA5, TCEAL9, PURA, OR2M5, MAPKAP1, CP, ZBTB10, PET117, SPDYE17, GRM7, RXFP3, AGXT, CHCHD2, RPL21, COLGALT1, DUSP28, SURF6, STEAP1B, ZNF681, TSLP, KANTR, ARMH2, KIFC3,
HIPK4, GOLPH3L, CRYZ, TYW3, RPS3, RAD51B, COMMD3, PLA1A, TNFRSF1B, GGA2, ZNF714, PIR, SLC10A5, ACOX3, ARHGAP11A, POLR3B, ZBTB35, ATF7IP, OR10G3, KRTAP19-1, RIMBP2, COL6A5, SIRT6, ANKRD24, IFT81,
CARD6, ABCG8, CCDC74A, MSI2, DYNLT5, LCE3C, CFHR4, LIPM, SRY, CFAP74, ADGRL4, SH2D3C, NPL, SYNPR, H4C7, GOLGA7B, CPM, OR5B17, REXO2, PORCN, MISP3, TMEM86A, AK4, FAM151B, MANEA,
SYVN1, DAPK1, NLRP2B, KRTAP12-3, ATP6AP2, SPATA31D4, SPATA31D3, SOAT1, OR51M1, TMEM101, SDSL, SQOR, CDK10, ZDHHC23, PRKCI, IGSF23, HNRNPA3, NEMF, NDST3, EPG5, KLRC3, TXLNB, IFNAR1, SNCAIP, CCL18,
EBAG9, KLHL8, CYP4B1, FDCSP, TCEAL6, HMSD, KCNJ16, ANK2, TANGO6, KIFAP3, EBF1, CD36, NTMT2, RCOR3, MYH2, DNASE2B, AGAP4, RALGAPA2, SEPSECS, OPN5, CYTIP, ECT2, JHY, CREB3L1, GFI1B,
SUCLA2, PIN4, PIK3CG, ZAR1, SLC38A9, DPRX, USP5, OR2T1, CTNNA1, TMPO, COIL, CREBRF, GPR107, MRPS35, TRMT9B, RNASE1, CCNB1, SEMG2, BCO2, FNBP1L, LY6G6F, SPAST, PI4K2B, UPK3B, SAMD7,
DBF4, SLC25A40, MCCC2, FOXC2, TUBGCP5, AIF1, TNFSF15, TRO, SEPTIN2, PTPRM, RXFP1, CHORDC1, TMT1A, GPR42, PEX11G, CFTR, AMPD1, UNC45A, SRRM5, PLEKHA2, CNPY4, OR2H1, OR11A1, KRT20, SMIM20,
SCIN, TAFA3, TMEM160, GPR171, SYTL5, H2AC4, OR4A15, TPSAB1, FAM209A, GDAP1L1, EIF2S3, CYP2J2, AKAP4, PACRG, SPINT1, AIMP1, TMEM207, SAP30, REXO5, ATP6V1G2, ACBD7, KIAA0586, GRAMD2B, ZNF532, ZNF114,
DPP6, UTP14A, BFAR, PARN, PPIAL4D, PPIAL4G, PPIAL4H, SHOC2, CCDC82, ZNF251, UFC1, FBXO47, TBPL1, ZNF91, TEC, NIPSNAP3A, CDC20B, DNTT, NEK1, OOSP4B, HLA-DMB, COL21A1, KNG1, EEF1AKMT1, OR4Q3,
RPL4, ZC3H12D, RFTN2, DEFB103A, OR5K3, SLC4A9, CENPC, KCNS1, MLLT10, FAM13B, CENPW, INTS7, DTL, LTBP1, OR2A12, TMEM216, PIWIL3, SF3B1, HOXC4, PCDHGA7, CAND1, CCDC126, ZNF705A, IFNA6, DHX16,
UGT3A1, ALDH3B2, ALPK2, DHX29, FKBP9, SPATA18, SERPINB12, OR10J5, DTHD1, ALDH8A1, DYNC2H1, ANAPC16, GKAP1, OR56B2, BTN3A2, EPB41L1, CWC22, NIT1, PFDN2, CAMK4, ZNF608, LMO7, NDP, CZIB, NEIL2,
LGALS1, TRIM77, OR5AR1, CXCL11, KLF5, AARS2, MON1B, NPIPB11, PNN, XRRA1, SPCS2, EED, GRIK5, ATP23, MPP4, PSMD14, TCEAL1, ADGRF1, TP53I3, PBOV1, OR4D10, CISD1, SLC35C1, FKBPL, LOC105378220,
ABCC10, GBP5, ANKRD55, SPRR2B, GATB, DYNC2LI1, OR1S2, ZNF514, ZNF2, CSGALNACT2, ABCA13, FRG2C, COL19A1, SPRR3, URGCP-MRPS24, GPR149, IFNAR2, F13B, OR2Z1, CLVS1, SYNGAP1, GBP2, ALDH1L1, TTLL6, KRTAP19-7,
PI4K2A, STEAP4, UQCC3, YPEL2, SLC16A10, SCG3, TMCO1, ZFYVE1, RUBCNL, TRIM43B, CCDC83, GPC5, OR13C9, CT83, OR14L1, CUTC, ENPP1, TRPC1, HEBP1, CLNK, NENF, PSMD6, TRIM22, PM20D1, LANCL1,
BMP4, DIO2, SACS, CTSS, PRAMEF9, NEUROD4, PROSER2, TAF2, DNAH9, ZNF735, ATP10B, ALAD, LRRC30, CACNB3, CHAF1A, KIAA1586, RTN3, PMF1-BGLAP, WDR49, LEKR1, ACTR6, TVP23B, LHX8, TEX47, ZNF331,
GIMAP4, ARID5B, SLC45A2, ZCWPW2, IRF2-DT, CRACD, RGPD4, CD37, EXO5, BRSK1, RGPD1, DORIP1, ZBED8L, HMMR, SLC22A8, CYSLTR1, BHMT, SH3BP5, CGGBP1, CD69, ZC4H2, BSPRY, RETNLB, PLEKHF2, MYT1L,
OR4D11, AMHR2, ADPRH, MNDA, SAP30BP, RECQL5, FBXO16, TAF11L13, CR1, EFR3A, NRP2, ZSCAN5A, RNASE6, BPIFA1, NBPF12, CRNN, BAAT, ARHGAP8, MFF, SPATA13, ST8SIA3, PCDHB7, MMP1, ARSL, GSDMB,
FIGN, CLPTM1, RPSA, KLHL9, SPRR4, PPP1R2C, CCDC91, DYNLRB2, RNPEP, CBFA2T2, MPZ, NPM1, PPIP5K2, GIN1, EMCN, KRTAP19-8, RBL1, LGALS8, TAS2R42, ECM2, PSMB2, MRPL50, TAF5, EZHIP, AP1AR,
SPATA12, EPHA3, CRYGC, TCHHL1, MNS1, ZNF254, GZMH, RNF32, FKTN, CEACAM18, ARID1B, DIRAS3, PRPF38B, LUC7L2, NEB, ATAD1, DCD, UTP11, SLC22A10, NAP1L5, DEPDC4, BHMT2, COX8C, PCDHB9, CALD1,
IL13, YTHDF2, BCAS2, EIF4B, DNAJC5G, OR5H1, SERTAD4, MDFI, PGM2, SPG11, TRIM6-TRIM34, ZNF687, GPX6, ZP2, BRINP2, MARCHF7, IL26, NUTM2G, RNF7, TAS2R30, KRTAP13-1, PDS5B, OR4D9, VCF2, DDX25,
POU2AF3, IFNK, MRPS14, CCDC169, BLK, ZNF235, TBCA, TNRC18, TRPC7, HSD17B13, SPDL1, SSB, METTL17, FAM171B, FGL1, ZBTB33, NSUN6, ARL5B, AIMP2, PERP, XNDC1N, OR52I1, CCL20, SGCZ, LPIN3,
ARL6IP5, STIM2, SPESP1, KRTAP22-1, TRIM39, KCNAB1, CCIN, JAML, CCDC158, UGT1A8, DUSP14, TRIML2, SMC5, RHOBTB1, ZNF620, ZNF619, GMEB1, MAP4K4, OR2T27, IL4, FILIP1, FXR1, WFDC10A, ZNF610, IFT172,
FPR2, LYNX1-SLURP2, CYP4X1, DPPA4, SPIC, DNPEP, KRTAP4-8, SMPDL3A, SEC24B, ZNF677, RAPGEF2, NLRP12, SLC22A5, STAT2, NXT2, ATF7, KDSR-DT, OR10A6, SCGB2A2, GPR34, PIK3C3, CPNE4, ITGA6, RUFY1, PRSS38,
THUMPD2, MAGEA9, PSMD8, DDC, SCG5, CCDC190, PPP2R2B, NCF1, KRTAP17-1, OR8J1, KRTAP4-6, RALA, B3GNT5, MYH8, PKN2, CD3E, PPARGC1A, XIAP, FAM222A, SGMS2, HSF2, CMC4, NME4, ERICH5, STEAP2
